Gene list: Cryptorchidism
Species: Homo sapiens
Database: Enrichr library DisGeNET
Set type: genes associated with a disease
Resource: https://www.disgenet.org

Genes (413):
RBMY1D MYH7 TMEM216 GLI2 EFNB1 CSPP1 SOX9 CREBBP ANXA5 FGF8 HRAS KAT6B ESCO2 POLR3B SIN3A CBL HNRNPK PEX1 HYMAI STK11 MECP2 ATR PDE4D ATP2B1 SRD5A2
AZF1 FLNB NF1 GNRH1 EBP AMH RAB3GAP1 MID1 SIX6 SMARCE1 PEX12 RLIM FKTN NOTCH2 DACT1 ERCC6 TAF6 GPC6 CYP17A1 GJA5 PROK2 COL5A1 PEX6 XRCC4 CASP3
UBR1 FRAS1 WDR35 CRPPA GLI3 KMT2D FGFR2 STT3A FIG4 NR0B1 ALX4 POR NR5A1 LIG4 XPC PHF6 B3GALT6 AR FEZF1 H19 SOS2 NRAS NSD2 CKAP2L DOK7
DLX4 RAB18 TP63 LETM1 GATA5 NSD1 DKC1 ANKLE2 PIEZO2 BDNF CCDC22 FGF17 B9D2 ORC1 WNT3 EXT2 CILK1 BBS4 MYH3 DAG1 DHCR7 NUMA1 BRAF POMT2 GATA4
MAGEL2 TMEM70 TGFBR3 CITED2 GPC3 OTX2 AFF4 MAP2K2 ADRA1A SOX10 ANOS1 HOXA11 CDC6 CFTR LPAR2 TMEM67 SSTR4 FLRT3 RBMY1A1 RXFP2 LAS1L AKR1C2 ERCC2 HTRA2 CTCF
MIER1 FKRP NALCN JAG1 HSD17B3 A2ML1 MTM1 PTGDS PRKAR1A UBA1 RAD21 ZNF214 CUL4B POMGNT1 RXYLT1 CEP290 FLNA ATPAF2 HSD3B2 MUSK MYOD1 OCRL KRAS GDF1 ANKRD11
XPA SMAD4 B9D1 IRF6 BCOR TGCT1 RRAS B3GLCT RNU4ATAC GATA1 PLAGL1 BRS3 CCBE1 HPSE2 TFAP2A CEP120 ACKR3 PEX26 SOX2 AMHR2 KIT ZNF215 HOXA10 CHRNG NELFA
ZFPM2 GPR42 LZTR1 TACR3 NOTCH3 POLA1 CLP1 FANCA CDKN1C SMS ARID1A CHD4 AP1S2 CDCA7 HSF1 B3GALNT2 DYNC2I1 RECQL4 ATP6V0A2 POMT1 CDC45 FGD1 PAX6 SMARCB1 TBX3
HESX1 PYCR1 RIT1 CHRM3 CYP11A1 ZBTB16 ACTA2 SAMD9 NKX2-5 FAT4 SPECC1L EHMT1 SMC1A AXL RAD51C B4GAT1 BLM TSPYL1 GSC FANCE TMEM107 KDM6A GPC4 ORC4 GLI1
BUB1B SETD5 FGFR3 DYNC2LI1 MYH2 PEX10 SRY MED12 LHCGR PIGN ATRX FTO CD96 PEX3 MMP11 DUSP6 SMARCA4 RPGRIP1L MKS1 PEX14 PEX13 EMG1 HSPG2 NSMF SEC23A
RASA2 DYNC2H1 KISS1R ERCC4 GFER OTUD6B VAMP7 NSUN2 ERCC5 DVL3 NIPBL DHODH TBC1D20 ARX COLEC11 HBA2 WWOX RERE SEMA3A MSX1 POLD1 TAC3 GPRC6A SMC3 WDPCP
PTPN11 CHST14 UQCC2 ARNT2 SPRY4 CYB5A IGFBP3 EDNRA SOX3 EBF3 KDM5C PEX2 MED13L INSL3 GRIP1 CD44 RAPSN EVC KCNQ1OT1 KDM5A WDR11 PEX16 MEGF8 STS PORCN
HDAC8 STAC3 ORC6 SYNE2 FMR1 FZD2 PARPBP EP300 FANCC PTDSS1 MAPRE2 DNAJC19 PACS1 STT3B HS6ST1 IGF1R ESR1 TGDS RPGRIP1 KMT2A TINF2 LARGE1 PNPLA6 COL4A1 CXCR6
SMARCA2 CHD7 KISS1 NEDD4L MAP2K1 CYP19A1 DDB2 DVL1 SALL1 RAB23 TBCE DAZ1 PEX5 TCTN2 IFT80 H19-ICR BCL2L1 RAF1 PHGDH GATA6 NKX2-6 PEX19 EZH2 CCDC141 BRWD3
PHF8 KCNQ1 G6PC3 STRA6 MBTPS2 IGF2 MCTP2 EVC2 TCF4 TPT1 TMEM231 SEMA3E RAB3GAP2 ANK1 FANCD2 RBMY2DP PEX11B B4GALT7 ARID1B ATP2A1 RPL10 ARID2 ERCC8 CCDC174 DYNC2I2
SLC35D1 HBA1 SOS1 ERCC3 POMGNT2 DIS3L2 IL17RD SRA1 WNT5A FGFR1 DMRT3 ROR2 EIF2S3 PROKR2 CDT1 FREM2 INPPL1 OPHN1 PPP1CB IRX5 NAA10 ACTB KLHL15 SOX11 MKKS
FLI1 NXN GPX4 MAP3K1 GNRHR ADRA2B GMNN POMK SMCHD1 COL3A1 WT1 LRIG2 CC2D2A
